microRNA set: PTOV1
Species: Homo sapiens
Database: miEAA, NPInter mature

microRNAs (97):
- hsa-miR-103a-2-5p
- hsa-miR-106a-3p
- hsa-miR-106b-3p
- hsa-miR-10a-3p
- hsa-miR-10b-3p
- hsa-miR-1182
- hsa-miR-1207-3p
- hsa-miR-1224-3p
- hsa-miR-124-3p
- hsa-miR-125b-5p
- hsa-miR-127-3p
- hsa-miR-1271-3p
- hsa-miR-1275
- hsa-miR-1291
- hsa-miR-1293
- hsa-miR-130a-3p
- hsa-miR-134-5p
- hsa-miR-135b-5p
- hsa-miR-143-3p
- hsa-miR-146a-3p
- hsa-miR-150-3p
- hsa-miR-15b-5p
- hsa-miR-16-1-3p
- hsa-miR-17-3p
- hsa-miR-184
- hsa-miR-191-3p
- hsa-miR-1910-5p
- hsa-miR-195-3p
- hsa-miR-1976
- hsa-miR-20a-3p
- hsa-miR-20b-3p
- hsa-miR-212-5p
- hsa-miR-214-5p
- hsa-miR-216a-3p
- hsa-miR-22-3p
- hsa-miR-23a-3p
- hsa-miR-23b-3p
- hsa-miR-23c
- hsa-miR-27b-3p
- hsa-miR-28-3p
- hsa-miR-299-3p
- hsa-miR-3064-3p
- hsa-miR-31-5p
- hsa-miR-3118
- hsa-miR-3139
- hsa-miR-3153
- hsa-miR-3155a
- hsa-miR-3174
- hsa-miR-3175
- hsa-miR-3184-3p
- hsa-miR-3186-3p
- hsa-miR-3198
- hsa-miR-323a-3p
- hsa-miR-324-3p
- hsa-miR-329-3p
- hsa-miR-330-3p
- hsa-miR-331-3p
- hsa-miR-338-3p
- hsa-miR-339-5p
- hsa-miR-342-3p
- hsa-miR-370-3p
- hsa-miR-378a-5p
- hsa-miR-378b
- hsa-miR-378c
- hsa-miR-378d
- hsa-miR-378e
- hsa-miR-378f
- hsa-miR-378h
- hsa-miR-378i
- hsa-miR-422a
- hsa-miR-424-5p
- hsa-miR-4270
- hsa-miR-4309
- hsa-miR-4312
- hsa-miR-433-3p
- hsa-miR-484
- hsa-miR-497-3p
- hsa-miR-503-3p
- hsa-miR-519a-3p
- hsa-miR-519b-3p
- hsa-miR-519c-3p
- hsa-miR-519d-3p
- hsa-miR-526b-3p
- hsa-miR-532-3p
- hsa-miR-548t-5p
- hsa-miR-551a
- hsa-miR-551b-5p
- hsa-miR-615-3p
- hsa-miR-625-3p
- hsa-miR-665
- hsa-miR-668-3p
- hsa-miR-670-5p
- hsa-miR-6835-3p
- hsa-miR-6866-3p
- hsa-miR-6893-3p
- hsa-miR-708-3p
- hsa-miR-93-3p
